Polyomavirus Infections
Homo sapiens, DisGeNET, curated associations

UMLS: C0949804
Class: Disease or Syndrome

Associated genes (7):
- HGF (hepatocyte growth factor): score 0.30; CTD; 1 papers
- IFNA2 (interferon alpha 2): score 0.30; CTD; 1 papers
- IL15 (interleukin 15): score 0.30; CTD; 1 papers
- IL18 (interleukin 18): score 0.30; CTD; 1 papers
- CCL4 (C-C motif chemokine ligand 4): score 0.30; CTD; 1 papers
- CCL11 (C-C motif chemokine ligand 11): score 0.30; CTD; 1 papers
- GPR179 (G protein-coupled receptor 179): score 0.30; CTD; 1 papers
